nephron
Homo sapiens, Harmonizome dataset GeneRIF Biological Term Annotations

A single excretory unit of the vertebrate kidney. (BRENDA Tissue and Enzyme Source Ontology, BTO_0000924)

Set type: biological term
Association: gene-biological term associations from literature-supported statements describing functions of genes
Measurement: association by literature curation

Genes (41):
- FXYD2 (FXYD domain containing ion transport regulator 2)
- CNR1 (cannabinoid receptor 1)
- CYP3A5 (cytochrome P450 family 3 subfamily A member 5)
- L1CAM (L1 cell adhesion molecule)
- HMOX1 (heme oxygenase 1)
- WNT4 (Wnt family member 4)
- DSPP (dentin sialophosphoprotein)
- ADIPOQ (adiponectin, C1Q and collagen domain containing)
- PTGS2 (prostaglandin-endoperoxide synthase 2)
- HSD11B2 (hydroxysteroid 11-beta dehydrogenase 2)
- NOTCH2 (notch receptor 2)
- NPR2 (natriuretic peptide receptor 2)
- KCNK12 (potassium two pore domain channel subfamily K member 12)
- AQP2 (aquaporin 2)
- MPDZ (multiple PDZ domain crumbs cell polarity complex component)
- KCNK13 (potassium two pore domain channel subfamily K member 13)
- SLC4A1 (solute carrier family 4 member 1 (Diego blood group))
- TRPV5 (transient receptor potential cation channel subfamily V member 5)
- LOC647859
- FGF20 (fibroblast growth factor 20)
- TGFB1 (transforming growth factor beta 1)
- AQP3 (aquaporin 3 (Gill blood group))
- TP53 (tumor protein p53)
- SCNN1G (sodium channel epithelial 1 subunit gamma)
- BMPR1A (bone morphogenetic protein receptor type 1A)
- ARVCF (ARVCF delta catenin family member)
- BMP7 (bone morphogenetic protein 7)
- FGF23 (fibroblast growth factor 23)
- GDNF (glial cell derived neurotrophic factor)
- KL (klotho)
- JAG1 (jagged canonical Notch ligand 1)
- KCNJ15 (potassium inwardly rectifying channel subfamily J member 15)
- EPO (erythropoietin)
- CCL2 (C-C motif chemokine ligand 2)
- CUL3 (cullin 3)
- NOS1 (nitric oxide synthase 1)
- F2 (coagulation factor II, thrombin)
- NR3C2 (nuclear receptor subfamily 3 group C member 2)
- KLHL3 (kelch like family member 3)
- PAX2 (paired box 2)
- ACE (angiotensin I converting enzyme)
